CDP biosynthetic process
Xenopus tropicalis, Gene Ontology annotations

The chemical reactions and pathways resulting in the formation of CDP, cytidine (5'-)diphosphate.

Identifier: GO:0046705
Synonyms: CDP anabolism; CDP biosynthesis; CDP formation; CDP synthesis
Parent terms: is a pyrimidine ribonucleoside diphosphate biosynthetic process; is a pyrimidine ribonucleotide biosynthetic process; is a CDP metabolic process
Aspect: biological process
Evidence codes: IBA biological aspect of ancestor

Genes annotated directly (2):
- ak9 (adenylate kinase 9): involved in, IBA
- cmpk1 (cytidine monophosphate (UMP-CMP) kinase 1, cytosolic): involved in, IBA
